Organism: Mus musculus
Source: miEAA, NPInter mature

microRNAs (5):
- mmu-miR-183-5p
- mmu-miR-192-5p
- mmu-miR-215-5p
- mmu-miR-499-5p
- mmu-miR-208a-3p

microRNA set: NONMMUG021011
